I-SMAD binding
Homo sapiens, Harmonizome dataset GO Molecular Function Annotations 2023

Interacting selectively and non-covalently with an inhibitory SMAD signaling protein. (Gene Ontology, GO_0070411)

Link: http://amigo.geneontology.org/amigo/term/GO:0070411
Set type: molecular function
Association: gene-molecular function associations from curated gene annotations
Measurement: association by literature curation

Genes (14):
- AXIN1 (axin 1)
- AXIN2 (axin 2)
- CTNNB1 (catenin beta 1)
- GARS1 (glycyl-tRNA synthetase 1)
- SMAD2 (SMAD family member 2)
- SMAD3 (SMAD family member 3)
- SMAD4 (SMAD family member 4)
- SMAD5 (SMAD family member 5)
- SMAD6 (SMAD family member 6)
- SMAD7 (SMAD family member 7)
- SMAD9 (SMAD family member 9)
- SMURF1 (SMAD specific E3 ubiquitin protein ligase 1)
- TGFB1I1 (transforming growth factor beta 1 induced transcript 1)
- TGFBR1 (transforming growth factor beta receptor 1)
